Advanced tarsal ossification
Homo sapiens, Human Phenotype Ontology gene annotations

Precocious (accelerated) maturation and calcification of any of the tarsal bones, seven bones of the foot comprising the calcaneus, talus, cuboid, navicular, and the cuneiform bones.

Identifier: HP:0008108
Synonyms: Precociously ossified tarsal bones
Parent terms: is a Abnormal tarsal ossification

Genes with this phenotype in their diseases (4):
- CANT1 (calcium activated nucleotidase 1): Desbuquois dysplasia 1 (OMIM:251450)
- INPPL1 (inositol polyphosphate phosphatase like 1): Schneckenbecken dysplasia (ORPHA:3144, occasional)
- PTH1R (parathyroid hormone 1 receptor): chondrodysplasia Blomstrand type (OMIM:215045)
- SLC35D1 (solute carrier family 35 member D1): schneckenbecken dysplasia (OMIM:269250); Schneckenbecken dysplasia (ORPHA:3144, occasional)
